# interleukin-9 receptor binding

Organism: Bos taurus
Source: Gene Ontology annotations
Aspect: molecular function
Evidence codes: IBA biological aspect of ancestor

Binding to an interleukin-9 receptor.

Genes annotated directly (1):
- IL9 (interleukin 9): enables, IBA

Identifier: GO:0005140
Parent terms: is a cytokine receptor binding; is a growth factor receptor binding
